GO term: Cdc42 protein signal transduction
Species: Homo sapiens
Database: Gene Ontology annotations
Description: An intracellular signaling cassette in which a small monomeric GTPase of the Cdc42 subfamily relays a signal.
Identifier: GO:0032488
Parent terms: is a Rho protein signal transduction
Aspect: biological process
Evidence codes: IMP mutant phenotype; ISS sequence or structural similarity

Genes annotated directly (3):
- NTN1 (netrin 1): involved in, ISS
- SHTN1 (shootin 1): involved in, ISS
- WAS (WASP actin nucleation promoting factor): involved in, IMP PMID:8625410
